# Pachygyria

Organism: Homo sapiens
Source: Enrichr library Rare Diseases GeneRIF ARCHS4 Predictions
Set type: genes associated with a disease
Resource: https://www.ncbi.nlm.nih.gov/gene/about-generif

Genes (200):
ABI2, ACOT7, ACTG1, ACTR1A, ADGRB2, ADGRL1, ADGRL2, AFAP1, AGAP1, AKAP6, ANK2, ANKRD13B, AP2B1, APBA2, APBB1, APC2, APLP1, APP, ARHGAP21, ARHGAP33, ARHGAP35, ATAT1, ATCAY, ATP9A, B4GALNT4,
BMERB1, BRSK2, C14orf132, CADM4, CAMSAP1, CAMSAP2, CBX1, CBX5, CD276, CDC42BPB, CDH2, CDK16, CDK5R1, CELF3, CELSR3, CEP170, CKAP5, CLASP1, CLASP2, CLIP2, CLIP3, CNTFR, CORO2B, CRMP1, CSNK1E,
CTIF, CTNNA2, DBN1, DCHS1, DCLK1, DCLK2, DCTN1, DIRAS1, DLG5, DPYSL3, DPYSL4, DPYSL5, DYNC1H1, DYNC1LI2, EIF4G2, ELAVL3, ENC1, ENO2, EXTL3, FAM168A, FAM171A1, FAM171A2, FAM219A, FEZ1, FNBP1L,
FSCN1, FXYD6, GAP43, GDI1, GNAO1, GNB1, GPC1, GPC2, GPRIN1, GSK3B, INA, ITSN1, JPT1, KALRN, KCNQ2, KIAA1549, KIF1A, KIF1B, KIF3C, KIF5C, KLC1, KLC2, L1CAM, LLGL1, LMNB2,
MAGED1, MAGED4B, MAP1B, MAP2, MAP4, MAP4K4, MAP6, MAPT, MARCKSL1, MEGF8, MEIS3, MLLT11, MTCL1, MTCL2, MYH10, NACAD, NAV1, NCAM1, NDRG4, NEO1, NFASC, NGRN, NLGN2, NMNAT2, NREP,
NSD2, NSG1, NSG2, NYAP1, PAFAH1B1, PCBP4, PCDHGB6, PEG10, PFN2, PGAP1, PLXNA1, PNMA1, PNMA8A, PODXL2, POU3F3, PPP2R1A, PRRC2B, PTMS, PTPRD, PTPRG, PTPRS, RAB3A, RAB6B, RBFOX2, REEP2,
ROBO1, RP3-403A15.5, RTL6, RTL8C, RTN1, RTN4, RUFY3, RUSC2, SACS, SBK1, SCRN1, SEPTIN11, SEPTIN3, SEZ6L2, SLC22A17, SMARCA4, SPIN1, SPTAN1, SREBF2, ST8SIA2, STMN2, STMN4, STOX2, STXBP1, SV2A,
SYT11, TAGLN3, TCAF1, TEAD1, TENM3, TMEFF1, TMEM59L, TNKS, TNPO2, TRIO, TTC3, TUBA1A, TUBB, TUBB2A, TUBB2B, TUBB3, UBA1, UCHL1, USP11, USP22, YWHAE, YWHAG, YWHAQ, ZFTA, ZFYVE9
